GO term: negative regulation of interleukin-8 production
Organism: Homo sapiens
Source: Gene Ontology annotations
Aspect: biological process
Evidence codes: IBA biological aspect of ancestor; IDA direct assay; IEA electronic annotation; IGI genetic interaction; IMP mutant phenotype; ISS sequence or structural similarity; NAS non-traceable author statement; TAS traceable author statement
Any process that stops, prevents, or reduces the frequency, rate, or extent of interleukin-8 production.
Identifier: GO:0032717
Synonyms: down regulation of interleukin-8 production; down-regulation of interleukin-8 production; downregulation of interleukin-8 production; negative regulation of IL-8 production
Parent terms: is a negative regulation of cytokine production; is a regulation of interleukin-8 production
Regulates: negatively regulates interleukin-8 production

Genes annotated directly (37):
- ANXA1 (annexin A1): involved in, IMP PMID:22056994
- ANXA4 (annexin A4): involved in, IMP PMID:22056994
- ARRB1 (arrestin beta 1): involved in, IDA PMID:16378096
- BCL3 (BCL3 transcription coactivator): involved in, IMP PMID:16306601
- BPI (bactericidal permeability increasing protein): involved in, IDA PMID:8409400; IBA
- CACTIN (cactin, spliceosome C complex subunit): involved in, IDA PMID:20829348
- CD33 (CD33 molecule): involved in, IMP (occurs in monocyte) PMID:15597323
- ELANE (elastase, neutrophil expressed): involved in, IDA PMID:12223522
- IL10 (interleukin 10): involved in, TAS PMID:19262501
- IL6R (interleukin 6 receptor): involved in, NAS PMID:16034137
- KLF4 (KLF transcription factor 4): involved in, IDA PMID:20551324
- MAP2K5 (mitogen-activated protein kinase kinase 5): involved in, IEA; ISS PMID:20551324
- MAPKBP1 (mitogen-activated protein kinase binding protein 1): involved in, IMP PMID:22700971
- MIR100 (microRNA 100): acts upstream of, IDA (occurs in mesangial cell) PMID:27542871
- MIR106A (microRNA 106a): acts upstream of, IDA (occurs in peripheral blood mononuclear cell) PMID:26265888
- MIR106B (microRNA 106b): acts upstream of, IDA (occurs in myometrial cell) PMID:22556343 | involved in, IDA (causally upstream of negative regulation of interleukin-8 production; occurs in myometrial cell) PMID:22556343
- MIR129-1 (microRNA 129-1): acts upstream of, IDA PMID:27468870 | involved in, IDA (causally upstream of negative regulation of interleukin-8 production) PMID:27468870
- MIR132 (microRNA 132): involved in, ISS (part of negative regulation of cellular response to oxidative stress)
- MIR146A (microRNA 146a): acts upstream of, IDA (occurs in macrophage derived foam cell) PMID:21329689
- MIR181A2 (microRNA 181a-2): involved in, IDA PMID:24848932
- MIR203A (microRNA 203a): acts upstream of, IDA (occurs in keratinocyte) PMID:23608026; IDA PMID:26304234 | involved in, IDA (causally upstream of negative regulation of interleukin-8 production; occurs in keratinocyte) PMID:23608026; IDA (causally upstream of negative regulation of interleukin-8 production) PMID:26304234
- MIR204 (microRNA 204): acts upstream of, IDA (occurs in chondrocyte; part of negative regulation of inflammatory response; part of response to interleukin-1) PMID:29441883
- MIR302C (microRNA 302c): acts upstream of, IDA PMID:26199092
- MIR302D (microRNA 302d): acts upstream of, IDA PMID:26199092
- MIR488 (microRNA 488): involved in, IDA (occurs in macrophage; part of negative regulation of inflammatory response) PMID:28915828
- MIR506 (microRNA 506): acts upstream of, IDA PMID:30210926 | involved in, IDA (has input CXCL8; causally upstream of negative regulation of interleukin-8 production) PMID:30210926
- MIR520B (microRNA 520b): acts upstream of, IMP PMID:21343296
- MIR520C (microRNA 520c): involved in, IDA (has input CXCL8) PMID:29048659
- MIR766 (microRNA 766): involved in, IDA (part of cellular response to tumor necrosis factor; part of cellular response to interleukin-1; part of cellular response to lipopolysaccharide) PMID:30769772
- MIR920 (microRNA 920): involved in, IDA (occurs in macrophage; part of negative regulation of inflammatory response) PMID:28915828
- MIR93 (microRNA 93): acts upstream of, IDA (occurs in myometrial cell) PMID:22556343; IDA (occurs in bronchial epithelial cell) PMID:24433094 | involved in, IDA (causally upstream of negative regulation of interleukin-8 production; occurs in myometrial cell) PMID:22556343; IDA (causally upstream of negative regulation of interleukin-8 production; has input CXCL8) PMID:26986724; IDA (has input CXCL8) PMID:26986724
- MIR98 (microRNA 98): acts upstream of, IDA (occurs in peripheral blood mononuclear cell) PMID:31886314
- MIRLET7C (microRNA let-7c): acts upstream of, IDA PMID:29582468 | involved in, IDA (negatively regulates negative regulation of interleukin-8 production) PMID:29582468
- OTUD7B (OTU deubiquitinase 7B): acts upstream of, IDA (has input CXCL8) PMID:21097510
- PTPN22 (protein tyrosine phosphatase non-receptor type 22): involved in, IMP (occurs in monocyte; part of cellular response to muramyl dipeptide) PMID:23991106
- SSC5D (scavenger receptor cysteine rich family member with 5 domains): involved in, ISS; IEA
- TLR6 (toll like receptor 6): involved in, IGI with ComplexPortal:CPX-1134, TLR2 (occurs in embryonic cell (metazoa); occurs in kidney cell; part of cellular response to amyloid-beta) PMID:22198949

Complexes and other annotated entities (1):
- hsa-miR-155-5p: involved in, IDA (part of defense response to bacterium) PMID:20219467
